Organism: Homo sapiens
Source: Alliance of Genome Resources disease annotations
Evidence codes: IAGP association of genotype and phenotype

Associated genes (2):
- ZIC3 (Zic family zinc finger 3): implicated, IAGP PMID:9354794
- NODAL (nodal growth differentiation factor): implicated, IAGP

Disease: visceral heterotaxy 5
A visceral heterotaxy that is characterized by complete right-to-left reversal of the position of the major thoracic and abdominal organs and that has material basis in heterozygous mutation in the NODAL gene on chromosome 10q22.
Identifier: DOID:758
Synonyms: complete transposition; HTX5; laterality sequence; NODAL-RELATED CONDITION; situs inversus; situs inversus totalis
Parent terms: is a visceral heterotaxy; is a autosomal dominant disease
